Organism: Homo sapiens
Source: Harmonizome dataset HPO Gene-Disease Associations
Set type: phenotype
Association: gene-phenotype associations by mapping disease genes to disease phenotypes
Measurement: association by data aggregation

Genes (9):
ABCC9, COL11A2, COL2A1, INPPL1, KAT6B, MATN3, SETBP1, TBX15, WNT7A

Set: aplasia/hypoplasia of the pubic bone
Absence or underdevelopment of the pubic bone. (Human Phenotype Ontology, HP_0009104)
Link: http://compbio.charite.de/hpoweb/showterm?id=HP:0009104
